MDAMB436 (part 2 of 2)
Homo sapiens, Harmonizome dataset CCLE Cell Line Gene CNV Profiles

Set type: cell line
Association: gene-cell line associations by copy number variation of gene across cell lines
Measurement: copy number variation by microarray

Low copy number, continued:
HLTF-AS1, GYG1, HPS3, CP, OSER1-DT, AGTR1, FITM2, GDAP1L1, R3HDML, MACROD2-AS1, PLCH1, SHOX2, KCNAB1-AS1, OSER1, SNORD104, SNORA50C, PPP1CB, P2RY1, PLSCR2, PFN2, MTCL2, LOC646903, PLSCR4, PA2G4, ZC3H10,
RPL41, ESYT1, PRIM1, NACA, PTGES3, ATP5F1B, BAZ2A, SNORD59B, SNORD59A, COQ10A, CS, TIMELESS, NABP2, MYL6, MYL6B, SLC39A5, RNF41, RBMS2, RAB5B, SUOX, PMEL, CDK2, DGKA, PYM1, MMP19,
RIMS4, RPL6, TSLIG3A, MFN1, GNB4, ZNF639, KCNMB3, U2SURP, DNAJC14, TMEM198B, ORMDL2, SARNP, GDF11, CD63, RDH5, ITGA7, BLOC1S1, BLOC1S1-RDH5, TMT1B, MIR548AQ, BTNL8, TMEM100, PCTP, APOH, B4GALNT2,
ANKUB1, COMMD2, SPTSSB, NMD3, KPNA4, OTOL1, HLF, PRR29, MMD, ICAM2, KCNH6, ACE, LCLAT1, FTSJ3, PSMC5, TCAM1P, GH1, SMARCD2, MFSD1, C11orf24, MRGPRD, CACNG5, CLRN1, LINC02210, ARF2P,
CPA3, SLC2A10, TP53RK, TTI1, OR6C75, OR6C65, OR6C76, OR6C2, OR2AP1, OR6C70, OR6C68, OR6C4, LOC100287792, MYL4, GMPS, RUVBL1, PTPN7, GPR37L1, ARL8A, BTNL3, LINC00886, MISO1, CACNA1D, MILR1, MIR5047,
DDX5, MIR3064, POLG2, PLEKHM1P1, RAB7A, ARHGAP27P1, LOC653712, ACAD9, RPN1, LINC01565, SLC35H1, CDH22, ZNF334, ZNF663P, OCSTAMP, ELMO2, MKRN7P, SLC12A5, LOC100131496, NCOA5, CD40, NCOA3, PLSCR5, PAK3, AMIGO2,
SEC61A1, TLDC2, MAGEF1, RPS26, IKZF4, MCM2, ERBB3, TPRA1, MIR558, TAC3, FLJ46066, MCCC1, B3GNT5, CFAP73, LAMP3, SLC8B1, DDX54, RITA1, DRC10, OAS1, TPCN1, LHX5, ANKRD52, SMARCC2, SNHG33,
ATP11B, DCAF7, WNT3, HSD17B6, TACO1, SDSL, SDS, LOC729683, MAP3K3, LIMD2, STRADA, PLOD2, MME, ZIC4, ZIC1, SAMHD1, NAA25, ERP29, TMEM116, TRAFD1, MYADML, VEPH1, PLCXD3, USP13, MRPL47,
NDUFB5, DVL3, ABCF3, ABCC5-AS1, HTR3D, WWTR1, EIF2B5, HTR3E, SATB2, PLB1, GPR171, AADACP1, LGR6, FOSL2, PTPRVP, WNT9B, UBE2T, GNA13, AMZ2P1, SUCNR1, PECAM1, LRRC37A3, CYB561, CACNG1, MTVR2,
MIR3614, COIL, SNX17, EIF2B4, GTF3C2-AS1, ZNF513, TRIM54, KRTCAP3, FNDC4, MPV17, NRBP1, GCKR, SLC30A3, IFT172, UCN, DNAJC5G, GTF3C2, FTH1P3, PPM1G, CSHL1, EMILIN1, KHK, SCN4A, PRR30, PREB,
ABHD1, SLC5A6, OST4, CGREF1, TCF23, SCPEP1, CD79B, SPATA31H1, ATRAID, CIB4, CIMIP2C, MIR634, TPCN2, ADIG, SLITRK3, SNORA71C, SNORA71B, SNORA71A, SNORA71E, SNORA60, SNHG17, SNHG11, SNORA71D, IGHMBP2, RALGAPB,
BPI, RPRD1B, TGM2, OR6C3, MROH8, RGS9, VSTM2L, LINC00489, YPEL5, PCED1B-AS1, PCED1B, RPRML, MIR5089, MIR4698, GOSR2, MIR551B, OR9K2, AVIL, TSFM, METTL1, EEF1AKMT3, JPH2, RNF13, PHLDA3, DNAJB8-AS1,
DNAJB8, LOC90246, GATA2, CEP95, CFAP92, MIR4765, NTM, NAP1L3, HNF4A, MRC2, MIR3616, SLC25A19, MARCHF10, TRH, ZMYND8, TMCC1-DT, ABTB1, KIAA1755, CAMK2N2, PSMD2, SNORD66, EIF4G1, CHRD, THPO, CLCN2,
FAM131A, POLR2H, EPHB3, WFDC12, WFDC5, KCNS1, YWHAB, STK4, PI3, WFDC9, WFDC10A, WFDC11, SEMG2, WFDC6, SPINT3, EPPIN, EPPIN-WFDC6, WFDC10B, WFDC13, SLPI, RBPJL, SYS1, SDC4, TP53TG5, PODXL2,
MYO1A, NAB2, NEMP1, ZBTB39, ACKR5, STAT6, SHMT2, COXFA4L2, MIR1228, R3HDM2, KBTBD12, STAC3, LRP1, NXPH4, CALCOCO1, PLBD2, MIR196A2, HOXC13-AS, HOTAIR, HOXC11, HOXC10, HOXC13, HOXC12, OAS3, DTX1,
RPH3A, OAS2, CCDC47, OSBPL7, GGA3, MRPS7, LOC100287042, MIF4GD, LOC100271832, ADA, ADAM1A, ZDHHC15, GP9, ACTL6A, CDC27, IGSF10, RASAL1, ALG3, VWA5B2, MIR1224, ABCC5, PSMD12, PARL, HTR3C, RPS10P7,
MAP6D1, AADACL2, MIR5191, EHHADH-AS1, C3orf70, CLRN1-AS1, MIR548K, HECTD4, FADD, GPR87, PPFIA1, CTTN, EFCAB13, CNBP, RAB43, ITGB3, ISY1, ISY1-RAB43, SLC13A3, EHD3, NOL11, SNORA38B, C17orf58, HRG, TTC14,
DGKE, NOG, TRIM25, CACNG4, KPNA2, ALDH3B1, MIR4691, NDUFS8, RNF126P1, AKAP1, ASTE1, TBX2, LBH, CENPA, LINC02875, MACROD2, MRPL33, CCDC121, GPN1, SUPT7L, AGBL5, TMEM214, MAPRE3, SLC4A1AP, STH,
MRPL21, TNIK, CPB1, C17orf67, RPN2, MANBAL, GHRH, NNAT, BLCAP, CTNNBL1, NACA2, TBX4, RPAP3, SACK1D, OR6C74, OR6C6, AGAP2, TSPAN31, OR10A7, AGAP2-AS1, CDK4, MARCHF9, MIR26A2, PLTP, CTSA,
PCIF1, MMP9, SNX21, DTX3, B4GALNT1, ARHGEF25, SLC26A10P, METTL2A, AXIN2, LRRC37A2, ARHGAP9, L3MBTL1, ZNF652, ERN1, INHBE, MYBL2, SRSF6, NPFF, TARBP2, AMHR2, PRR13, MAP3K12, SP7, SLC61A1, FAM133A,
BABAM2-AS1, TLK2, PPP1R16B, TSEN54, CASKIN2, TMEM94, MIR3678, LLGL2, NLRC4, YIPF4, SPAST, SLC30A6, DPY30, PLD1, ATF7, LOC100652999, RHEBL1, KCNH3, MCRS1, FAM186B, TUBA1C, PLSCR1, STK4-DT, PABPC1L, TUBA1A,
PRPH, SPATS2, LOC100335030, DNAJC22, SEMG1, TROAP, C1QL4, WFDC2, PIGT, MATN4, NUP210P1, TXNRD3, RDH16, SDR9C7, DCUN1D1, MIR636, JMJD6, METTL23, SRSF2, HOXC9, HOXC8, HOXC6, ST6GALNAC1, CHCT1, TBCCD1,
AHSG, CRYGS, FETUB, LOC253573, ST6GALNAC2, NUP85, SUMO2, RAN, TBX3, ITGB7, CSAD, ZNF740, RARG, IGFBP6, ATP5MC2, SOX2, MAPKAPK5-AS1, APPBP2, ALDH2, PRKAR1A, TNK2, LOC100240734, LINC02381, HNRNPA1, NFE2,
MIR3198-2, CBX5, COPZ1, MIR148B, RHO, H1-8, PPP1R12B, HMCES, COPG1, EFCC1, PDCD10, LRRC77P, PCOLCE2, ITGA5, ZNF385A, GPR84, GTSF1, LRIG3, TFDP2, TCIRG1, MIR5186, PCBP2, AP2M1, TBC1D3P2, SHISA4,
KLHL24, EFCAB3, EHHADH, P2RY13, NT5C, ARMC7, USP30-AS1, HELZ, ANO1, SRD5A2, GOLIM4, BPTF, STXBP4, CCDC39, SLC32A1, ACTR5, KMT5B, C6, PIK3R4, COL6A4P2, MIR4797, DLG1-AS1, DDX42, SLC35F6, DHX35,
KCNK3, SELENOI, SPATA16, PABPC5, RNPEP, HADHB, GAL, TMCC1, TESMIN, SI, PPP1R2, SRC, MAPT-IT1, ELF3, ENDOU, SENP5, WFDC3, DNTTIP1, SMARCD1, ASIC1, LOC283332, AQP2, AQP6, AQP5, GPD1,
RACGAP1, BCDIN3D-AS1, BCDIN3D, LOC100506844, ATP23, INHBC, MCF2L2, ZSWIM1, SPATA25, NEURL2, ZSWIM3, ACOT8, ZNF335, PIP4K2C, CTDSP2, GTSF1L, DCTN2, MBD6, DDIT3, MARS1, ALKBH2, IFT52, FDXR, TOX2, CDR2L,
HID1, GRIN2C, OTOP2, USH1G, LOC440461, PTPN11, KCTD2, ADIPOQ, ADIPOQ-AS1, SMURF2, LRP5, SP1, AAAS, MYG1, PFDN5, ESPL1, FREM1, NAT9, MIR3615, NHERF1, CD300LF, MIR635, WIPI1, SNORA7B, MBD4,
RBKS, IFT122, SULF2, TMPRSS12, CSRNP2, TANC2, ADGRB3, BCHE, TAMALIN, ATG101, ACVR1B, SNORA81, SNORA4, SNORA63, MIR1248, SNORD2, RND1, RFC4, PRKAG1, EIF4A2, KMT2D, WNT10B, DDN, DDX23, CACNB3,
LINC01014, ECE2, FMNL3, MIR4701, ADCY6, PRPF40B, TOMM34, SPMIP11, CCNT1, DHH, LMBR1L, TUBA1B, SNORA2B, C3orf22, CHST13, BDH1, KLF15, RHBDF2, PRPSAP1, UBALD2, MIR615, HOXC5, HOXC4, NMRAL2P, ZMAT3,
SNORD1A, SNORD1B, SNORD1C, SNHG16, STX2, SPHK1, AANAT, IGF2BP2-AS1, MIR4737, HEATR6, SCARNA20, AMZ2, SLC51A, MAPKAPK5, TIMM17A, TBX5, TBX5-AS1, MIR3186, TFRC, LOC100240735, SMUG1, KRT3, KRT1, KRT2, H1-10-AS1,
KRT76, H1-10, ZBTB38, SERPINI2, ZBBX, SERPINI1, MUCL1, GLYCAM1, DCD, LACRT, NCKAP1L, PPP1R1A, PDE1B, KRT6B, KRT6C, KRT6A, KRT5, KRT74, KRT73, KRT72, RPL35A, CHKA, DRC9, LMLN, ANKRD18DP,
FBF1, IPO9, MIR1231, P2RY14, TMBIM6, P2RY12, JPT1, RNF168, UBXN7, SMCO1, NRROS, WDR53, CEP19, SLC16A5, PIGX, FBXO45, USP30, MIR4263, MIR1293, LIMA1, CERS5, COX14, LINC00265, MIR4524B, MIR4524A,
ABCA9, ABCA8, ABCA10, LOC339568, COL6A6, SNORA58, RP9, HADHA, GAREM2, DPYSL5, KIF2B, KRT18, ADGRF3, DLG1, LINC02089, LBP, HLA-H, OR10P1, OR6C1, MIR4740, NEUROD4, OS9, CYP27B1, TOGARAM2, FOXN4,
GLI1, UNG, KCTD10, ATP5PD, MRPL58, OTOP3, FADS6, SLC38A12, MBNL1-AS1, EMILIN3, LPIN3, RBL1, RAB37, LETMD1, HIGD1C, TMT1A, GRB2, FYTTD1, FIGNL2, ANKRD33, NR4A1, SENP2, FKBP11, KRT7, LINC00592,
WNT1, USP32, ARF3, KRT81, FOXJ1, SLC38A2, DBNDD2, LALBA, OR8S1, SMIM5, RECQL5, ANP32D, LYLDT1, SNORA2C, KANSL2, SNORA2A, MIR1291, PLXNA1, UROC1, ZXDC, CFAP100, MIR922, ALDH1L1-AS1, MXRA7, TESPA1,
DNAJB11, PRCD, CYGB, NT5C3A, TRA2B, VPS8, UBE2O, KCNMB2, RNFT1, CA4, WFDC21P, LOC653653, RPS6KB1, SOAT2, FAM186A, TOM1L1, ZDHHC19, ERLN, PPM1D, TRIM47, ACAD10, LOC283335, KRT79, KRT78, KRT77,
WDR49, SLC16A7, KRT71, ABCA5, RTP4, RPL39L, ANKFN1, FAAP100, MED13, TRIM65, MRPL38, ZACN, EVPL, CDK3, GALR2, NCKAP5L, PCYT1A, DHX40, PLXND1, MIR663B, TM4SF19, DYNLT2B, TM4SF19-DYNLT2B, PAK2, SVOP,
DAO, PLCG1, ABCA6, SST, RTP2, LOC100131635, ARHGAP40, EIF4A3, DNAJC19, CBX4, NUDT16, LOC339874, NUDT16L2P, ATP2C1, MRPL3, CCDC40, UNC93B1, EXOC7, DRC1, ZNF512, KRT80, OTOF, LINC01257, KCNJ2-AS1, MAFB,
OPA1-AS1, TMEM105, LINC00482, OPA1, SLC48A1, TWF1, SLC4A8, CENPO, PTRHD1, FAIM2, RSRC1, INTS2, KIF5A, ZNF641, BAHCC1, MMAB, UBE3B, MIR4739, ENPP7, H1-7, GIT2, RPL32P3, DAZAP2, BIN2, POU6F1,
TFCP2, SLC11A2, NSF, KRT82, DRC2, RNF157-AS1, SYS1-DBNDD2, RNF157, SYNGR2, H3-3B, TK1, AFMID, IL40, CYTOR, SOCS3, CHCHD6, BIRC5, TMEM235, ALDH1L1-AS2, SLC41A3, LOC220729, IGF2BP2, MGC2889, PLAAT1, TBC1D3P1-DHX40P1,
SLC16A6, MIR4471, ATP13A3, GP5, ATP13A3-DT, HES1, LINC00887, DPPA2P3, LOC647323, LINC00885, PABPC1, BRAP, LMOD1, SAP30BP, FKBP9, UNC13D, PPP6R3, KLF10, KRT4, LINC02874, MIR548I1, MGLL, LRCH3, MUC13, FSCN2,
RTP1, MASP1, LINC00674, ACTG1, MAP2K6, NAV1, TEN1-CDK3, ACOX1, TEN1, AZIN1, MIR548A3, MIR5680, RRM2B, TMEM207, UBR5, GNPTAB, LSG1, FAM43A, FICD, ISCU, SART3, CORO1C, SELPLG, TMEM119, ZHX3,
TOP1, LINC00221, CAPN14, GPRC5C, CD300A, BCL6, PEX5L, SGSH, CRYGB, CRYGC, CRYGD, SNHG20, SPPL2C, GAA, CARD14, CBX8, FXR1, ASB8, PFKM, CCDC184, OR10AD1, SENP1, COL2A1, TMEM106C, SCARNA16,
SOX9, CHMP6, PAH, LINC00485, DRAM1, KCNJ2, ATP13A5, KCNJ16, YAF2, SYCP3, SNX31, SLEAR, ZNF706, NACA4P, ITSN2, PLEKHM3, CPT1A, ENGASE, HDAC7, RAPGEF3, PUS7L, SCN8A, IRAK4, CELA1, EFCAB12,
BAIAP2-DT, BIRC6, PFN4, TP53I3, FKBP1B, SF3B6, ASCL1, FLJ45079, TMEM263, CRY1, APPL2, NOPCHAP1, MVK, RIC8B, EEFSEC, MIR4497, POP1, FAM222A, FAM222A-AS1, TCHP, ZCRB1, TMEM41A, SMAGP, MIR4789, RUBCN,
KRT86, ACVRL1, C12orf75, KNG1, SLC38A4, GMNC, SNAR-I, MIR4738, UNK, FZD10, FZD10-AS1, MIR944, TMC6, TMC8, TNRC6C, ALDH1L1, QRICH2, CCSER1, MFSD11, CPN2, LRRC15, FBXO43, POLR2K, COX6C, ANKRD46,
YWHAZ, ROPN1B, WBP2, EIF4B, ZNF804B, CD300LB, SNX4, YEATS2, OSBPL11, IDH1-AS1, IDH1, TRHR, TMEM74, SHANK2-AS1, MIR5092, HEG1, SRP68, MED12L, FAM86JP, ALG1L1P, CLDN1, CLDN16, MIR4729, SSH1, ENDOV,
MIR4730, XDH, ENY2, EBAG9, NUDCD1, HLA-DRB1, SLC26A11, CRYGA, GPR142, BTBD17, MAPT-AS1, CBX2, SCHIP1, RAB10, GDPD1, KIF3C, RPE, SPIC, WASHC3, IGF1, ABRA, CCNYL1, MIR4775, FZD5, METTL21A,
FAM228A, CSH2, ERICH5, GALNT6, MIR1301, DNAI2, METAP2, HAL, ELK3, WDCP, MFSD2B, HCFC2, MTERF2, MIR331, MIR3685, TCP11L2, ATP6V1C1, BRIP1, LOC100505978, TTC27, RPL30, SNORA72, RIDA, TRPV4, GLTP,
SSTR2, MIR5002, LRRC37A, LOC200726, LINC00578, ADAM23, MYO15B, GALK1, LOC100190940, ETV5, LOC100507351, FBXO9, SLC9A7P1, IQCJ, ARSG, COG1, VCF1, RNF19A, SPAG1, SOX2-OT, LARP4, NDUFAF8, TEPSIN, TSPAN10, PDE6G,
OXLD1, CCDC137, NPLOC4, LGALS3BP, CANT1, MIR338, MIR1250, MIR657, MIR3065, C1QTNF1-AS1, C1QTNF1, ODF1, UMPS, MTDH, ZNF84, OSTN, GSTA3, ZNF140, PIWIL1, ZNF148, HPN, FXYD3, ZNF792, SCN1B, FXYD7,
FXYD1, LGI4, GRAMD1A, HPN-AS1, ANKRD30BL, LOC100507391, NFKBIE, MIR4647, SLC35B2, TMEM151B, HSP90AB1, SLC29A1, XPOT, NPTX1, TBK1, MIR548Z, MIR548C, LOC100294362, SMG8, KIF19, LRRK2, DBX2, TMEM14EP, ARL1, MYL1,
UTP20, SLC17A8, NUP37, PMCH, MYBPC1, C12orf42, KLHL6, GXYLT1, GH2, PKHD1L1, TIMP2, CEP295NL, AVPR1A, MGC16275, DTNB, RPL38, USP44, LTA4H, KCNV1, DCSTAMP, POMC, CCDC38, ATF1, SPINT4, FAM228B,
TDG, HSP90B1, UQCC6, MIR3652, NFYB, DNAJC27, SGK2, GLT8D2, NT5DC3, LINC00938, NCOA1, TEX2, MIR4303, WASHC4, OR51A2, CKAP4, MIR3664, KCNS2, MIR3922, MIR1251, RXYLT1, CCDC14, ROPN1, VDR, EEF1B2,
SNORA41, SNORD51, DGKG, LLPH, ITGB4, MIR5700, MIR3130-1, MIR3130-2, CEP83-DT, CD300LD-AS1, CD300LD, GCM1, CILK1, GSTA4, TMPO-AS1, LOC643770, RPSAP52, MTERF3, HELB, DIP2B, CEP131, MIR135A2, CPSF4L, MTNAP1, ARL16,
FAM86C2P, REDIC1, KICS2, LINC01192, KRT8, TSPYL5, MELTF-AS1, PVALEF, CDK17, MELTF, ITGB5, LAPTM4B, PYDC2, MIR4642, SPATS1, LOC100130451, GSTA5, SLC12A8, EMC2, TPRG1-AS2, KLHL29, P3H2, LINC00511, DRC5, FXYD5,
GNS, YPEL2, MRPL14, TMEM63B, CAPN11, MIR301A, PRR11, PHKA2-AS1, PHKA2, AADAC, ADCY3, LOC100507443, AMDHD1, C2orf80, RACGAP1P1, SLC38A1, ASXL2, MAP2, ACADL, CREB1, GAS2L3, CHPT1, NR4A2, PDHA1, MIR23C,
MAP7D2, USP36, EIF1AX, RPS6KA3, SCARNA9L, RPS16P5, MIR5685, PGS1, PRDM4, ASCL4, PWP1, WSCD2, LRP12, TMEM70, LOC728739, ELOC, IL17F, CSRP1, LINC00904, SLC41A2, PIP4P2, IL17A, MIR206, MIR133B, CEP112,
RFX4, NUAK1, LOC100287944, ALDH1L2, NIPAL2, SNORA49, LINC00939, PPHLN1, NDUFS1, MIR4661, WFDC8, GCSHP3, CMKLR2, MDH1B, LOC100130238, FASTKD2, EP400P1, TMBIM4, DDX51, GALNT9, NOC4L, LINC00943, SNORA53, CDH18, RGS22,
DEPDC4, ELOVL5, SCYL2, GPD2, CCDC50, EFHC1, PAQR8, LOC730101, TMPO, MCM3, LINC00486, KCNAB1, UQCRB, ERMN, TBC1D30, LPP-AS2, FLJ42393, SYT2, ACVR1, GSTA7P, C12orf56, MAPT, SLC15A4, UTS2B, LOC400685,
ZNF599, CDC5L, SCGB1B2P, SCGB2B2, WTIP, ZNF181, ZNF302, USP32P1, FLJ39080, MIR2052, ZNF30, AARS2, MIR875, MIR599, MIR454, SKA2, KANSL1L, ACAP2, SYBU, KCTD15, LANCL1, PTH2R, PLEKHA8P1, PIKFYVE, CMKLR1,
KLHL31, PARPBP, LRCOL1, PPP1R27, GCGR, P4HB, MCRIP1, SLC25A10, MRPL12, PRICKLE1, HGS, OSR2, LOC729609, CNKSR2, PHEX-AS1, KLHL34, SCAF11, YY2, MBTPS2, SMPX, CBLL2, ANGPT1, SNRPF, TTYH2, DNMT3A,
UBE2W, LY96, EFR3B, FLJ42102, UBXN2A, NECAB1, DEFB133, DEFB114, DEFB112, DEFB113, DEFB110, LRRC69, OTUD6B, VWC2L-IT1, NTN4, DHCR7, MATN2, SLC26A7, FAM86C1P, NRP2, CALB1, FBRSL1, ZFX-AS1, SUPT20HL2, SUPT20HL1,
ZFX, EIF2S3, KRT83, MSRB3, LINC02389, USP15, INO80D, KRT19P2, NR2C1, MIR492, NDUFA12, ZDBF2, IRAK3, SPATA32, MAP3K14-AS1, SLC25A3, RIPK2, MIR4316, CEP83, BLTP3B, CCDC74A, CDC42EP4, TFAP2D, RBM12B-AS1, RBM12B,
TMEM67, SLC38A10, ARHGAP27, ACVR1C, FSBP, UPP2, CYTIP, LINC03040, HCRTR2, MRPS10, GUCA1B, ZNF10, MTMR4, SEPTIN4, PDCD2L, CXorf58, SAT1, CSH1, GARRE1, UBA2, GPI, MIR5681A, MIR5681B, SCGB2B3P, TMEM44-AS1,
KRTAP5-7, RASSF3, LOC400620, KRT84, GALNT14, CPO, KERA, LUM, RS1, CDKL5, EPYC, CCER1, LOC100128554, PPM1E, GFRAL, LINC03124, MIR2053, LRRC1, ALYREF, ARHGDIA, ANAPC11, BCLAF3, SMS, PHEX, SLC9A9,
UPK1A, UPK1A-AS1, ETV2, ZBTB32, COX6B1, TMEM147, LOC100506469, GAPDHS, ATP4A, HAUS5, RBM42, PROSER3, LIN37, ARHGAP33, PRODH2, HSPB6, U2AF1L4, PSENEN, IGFLR1, MIR2355, TMEM64, C8orf88, VEZT, CD300E, WDSUB1,
SFSWAP, MMP17, EP400, PUS1, DECR1, KLHL15, SCARNA23, ARX, MYLK, NBN, NADSYN1, KRTAP5-10, KRTAP5-11, KRTAP5-8, KRTAP5-9, MFAP3, LEMD3, WIF1, BARD1, CFAP418, LOC100500773, MAP3K14, APAF1, IKBIP, FMNL1,
HMGA2, LINC00944, LOC440117, HAS1, TRAM2, ACTR6, FPR1, DDX53, CAPN13, GDAP1, PTDSS1, GEM, CIBAR1, TFAP2B, SAP30L, GALNT5, PDP1, MIR378D2, PLEKHF2, EIF3E, MIR125A, FAM20A, MIR99B, MIRLET7E, SPACA6,
CLLU1-AS1, CLLU1, PLEKHG7, FRS3, TOMM6, PRICKLE4, PGC, BEND2, GUCA1A, MIR4641, PRDX4, APOO, PTCHD1, TFEB, CNTN1, ENPP5, ENPP4, PI15, TMEM44, ZNF26, NUTM2A-AS1, DCN, LINC00615, RAD51C, CPS1,
FFAR2, SLC7A10, VWC2L, CEBPA, CEBPA-DT, ZBTB10, CEBPG, UNC80, PHETA1, MAFG, SIRT7, PYCR1, MAFG-AS1, PCYT2, NPB, CPS1-IT1, LRP3, MYADML2, ARID2, NELL2, LRFN3, HAND1, POLR2I, WDR62, PLA2G7,
ANKRD66, SLC25A27, TDRD6, NPHS1, HCST, TYROBP, FKBPL, ATF6B, KMT2B, RSPH9, MRPS18A, GTPBP2, MAD2L1BP, PPP1CC, VEGFA, ZNF605, HEY1, WDR87, LOC644554, ATAD2B, RNF213, MYO1H, OSGIN2, ULK1, NEDD1,
HAMP, USF2, DPY19L2, LSR, FPR2, CPNE3, FAM114A2, CCDC148-AS1, RMDN1, ATP6V0D2, DCAF4L2, LOC100144595, MIR4776-2, MIR4776-1, ZNF268, MIR548AO, GOLGA2P5, MIR1827, LINC02906, FNDC3B, TP53INP1, INTS8, NDUFAF6, ZNF781, ZFP30,
ZNF607, SDC2, CCNE2, ZNF540, ZNF571-AS1, ZNF571, ZNF573, ZNF569, ATP6V0CP3, TBCC, RSPO2, MIR3141, BICRAL, PEX39, RPL7L1, OR4D1, MSX2P1, MIR142, MIR4736, MIR21, TREML3P, APOBEC2, OARD1, TREML5P, NCR2,
TREML1, TREML4, TREM1, TREM2, TSPO2, FOXP4, SBDS, TMEM248, P2RX2, MIR3914-1, MIR3914-2, E2F5, RBIS, ADAMTS20, MB21D2, LSM14A, HVCN1, TCTN1, TMEM14A, BYSL, MED20, SCML1, SBSN, PPEF1, SCML2,
TBCB, SEC14L1, KRTDAP, DMKN, COX7A1, ZNF565, ZNF146, SNX10, ADGRF5, STAB2, CDRT15P3, CUX2, SH2B3, SACK1B, LOC100129216, MIR3612, IFNL1, IFNL2, NOTUM, TTC41P, MAGEB6, MIR3679, GPATCH1, LOC100128682, RHPN2,
FAAP24, TNS2, THAP8, CLIP3, ALKBH6, SDHAF1, XXYLT1, NFKBID, APLP1, KIRREL2, POLH, XPO5, POLR1C, YIPF3, TJAP1, LRRC73, DLK2, STMN2, CD302, TAF8, HEXIM1, HEXIM2, GTF2IRD1P1, ACACB, FLJ46284,
RABGEF1, VEZF1, SRSF1, MIR5708, MARCHF7, FAM187B, TTBK1, ZNF318, SLC22A7, CRIP3, DNPH1, DYNLL2, ANAPC7, RAD9B, ARPC3, ATP2A2, GPN3, VPS29, FAM216A, ACP7, PSKH2, COL21A1, WWP1, NEK11, FABP5,
HNF4G, PMP2, BAG2, RAB23, FABP12, FABP4, FABP9, TRIQK, ITGB6, BMP5, CA1, CA3, CA2, TUBA3D, LOC100288748, ESRP1, DPY19L4, MIR3150B, MIR3150A, ZNF793, ZNF570, LINC01298, ZNF527, PRPH2, UBR2,
TPRG1, PLEKHM1, MRPL42, LINC01512, SOCS2-AS1, SOCS2, MEP1A, MIR586, IFT81, OR4D2, MIEN1, MIR4728, SUPT4H1, TSPOAP1-AS1, BTG1, SRGAP1, MIR4784, NFYA, UNC5CL, CPQ, CA13, C12orf76, ANKRD13A, TRERF1, TSLIG3C,
SPRED3, RASGRP4, GGN, PSMD8, TXLNG, RBBP7, PPTC7, USP49, DPF1
